Organism: Mus musculus
Source: miEAA, miRWalk GO mature

microRNAs (5):
- mmu-miR-15a-5p
- mmu-miR-17-5p
- mmu-miR-1a-3p
- mmu-miR-362-5p
- mmu-miR-425-5p

microRNA set: GO0021940 positive regulation of cerebellar granule cell precursor proliferation
